Organism: Homo sapiens
Source: Alliance of Genome Resources disease annotations
Evidence codes: IAGP association of genotype and phenotype; IEA electronic annotation

Associated genes (1):
- KBTBD13 (kelch repeat and BTB domain containing 13): implicated, IAGP | implicated via orthology, IEA based on Kbtbd13 (Mmu)

Disease: nemaline myopathy 6
A nemaline myopathy characterized by autosomal dominant inheritance of childhood onset of slowly progressive proximal muscle weakness, exercise intolerance, and slow movements with stiff muscles that has material basis in heterozygous mutation in the KBTBD13 gene on chromosome 15q22.
Identifier: DOID:0110935
Synonyms: NEM6; nemaline myopathy 6, autosomal dominant
Parent terms: is a autosomal dominant disease; is a nemaline myopathy
